# actin filament bundle organization

Organism: Xenopus tropicalis
Source: Gene Ontology annotations
Aspect: biological process
Evidence codes: IBA biological aspect of ancestor; IEA electronic annotation

A process that results in the assembly, arrangement of constituent parts, or disassembly of an actin filament bundle.

Genes annotated directly (2):
- rflnb (refilin B): acts upstream of or within, IEA | involved in, IBA
- rflna (refilin A): acts upstream of or within, IEA | involved in, IBA

Further genes annotated to more specific terms (24):
- phactr1 (phosphatase and actin regulator 1)
- fam107a (family with sequence similarity 107 member A)
- limd2 (LIM domain containing 2)
- fscn2 (fascin actin-bundling protein 2, retinal)
- tnfaip1 (TNF alpha induced protein 1)
- baiap2l2 (BAI1 associated protein 2 like 2)
- espn (espin)
- lcp1 (lymphocyte cytosolic protein 1 (L-plastin))
- aif1l (allograft inflammatory factor 1-like)
- itgb5 (integrin subunit beta 5)
- cul3 (cullin 3)
- fscn1 (fascin actin-bundling protein 1)
- espnl (espin like)
- fmn2 (formin 2)
- rhoa (ras homolog family member A)
- cald1 (caldesmon 1)
- fam171a1 (family with sequence similarity 171 member A1)
- pls3 (plastin 3)
- baiap2l1 (BAI1 associated protein 2 like 1)
- lima1 (LIM domain and actin binding 1)
- pls1 (plastin 1)
- LOC100485322 (brain-specific angiogenesis inhibitor 1-associated protein 2)
- baiap2 (BAI1-associated protein 2)
- fmn1 (formin 1)

Identifier: GO:0061572
Parent terms: is a actin filament organization
Child terms with annotated genes: actin filament bundle assembly (24); formin-nucleated actin cable organization (2)
